Organism: Homo sapiens
Source: miEAA, miRPathDB GO Cellular component mature

microRNAs (10):
hsa-miR-296-3p, hsa-miR-154-5p, hsa-let-7g-5p, hsa-miR-185-5p, hsa-miR-16-5p, hsa-miR-196a-5p, hsa-miR-142-3p, hsa-miR-125b-5p, hsa-miR-6847-5p, hsa-miR-196b-5p

microRNA set: senescence-associated heterochromatin focus
